LEP (Homo sapiens): relations recorded in MSigDB transcription factor motif sets

LEP has its expression controlled by CEBPB; GTF2A1; GTF2A2; MYB; MYOD1; SP1; STAT5A; STAT5B.